Primary Hypertrophic Osteoarthropathy, Autosomal Recessive, 1
Rattus norvegicus, Rat Genome Database disease ontology annotations

Identifier: DOID:9000622
Synonyms: PHOAR1
Parent terms: is a primary hypertrophic osteoarthropathy
Evidence codes: ISO sequence orthology

Genes annotated directly (1):
- Hpgd (15-hydroxyprostaglandin dehydrogenase): ISO from OMIM; ISO from ClinVar PMID:16199547
